Organism: Homo sapiens
Source: Harmonizome dataset TISSUES Text-mining Tissue Protein Expression Evidence Scores
Set type: tissue
Association: protein-tissue associations from automated text-mining of biomedical literature
Measurement: association by text-mining

Genes (501):
PVALB, HNMT, BDNF, CALB1, SMUG1, ACHE, CHAT, GAD2, GRIN2B, NPY, NGF, NTF4, GRIN2A, FOS, CALB2, SST, MARCHF7, DTNA, RICTOR, MAPT, VCX, VCX2, VCX3B, A1CF, VCX3A,
SYP, GAD1, OTX2, PNMA5, BCHE, TAC1, MPHOSPH8, TMEM161B, NPS, MAP2, GRIA1, ABHD17A, ABHD17AP1, SPOCK3, PRNP, HTR1A, CCK, GABBR1, GFAP, PJA2, UNC13C, GPCPD1, SDF4, SLC6A4, APOE,
LPP, COX5A, DNPEP, NTF3, NECAB3, PNMA3, TH, EGR1, NTS, CA4, EPHA7, RBFOX3, GABPB1, SLC17A6, GRM1, PLPP6, DBH, SPG7, EPHB3, MFGE8, MAOA, EPHA4, ABAT, RTN4R, TIMM8A,
GRM5, GRIA2, FBXO44, NECAB1, EFNA2, CTBS, KCNC2, ENO2, GRIA4, DRD2, CHRM4, DPYSL3, MAOB, FTCD, TFCP2, ICAM5, PTCH1, CHRNA4, NECAB2, MICAL1, NGFR, CREB1, SLC18A2, CLIP1, GRM2,
GPR61, POLG, PPM1L, EPHA6, BTBD3, STMN2, CNTN6, PHC1, RGS14, SYT1, XRCC6, DLG1, METTL13, GAL, MBP, LAMA2, MSH4, RBM39, EIF4G2, SPOCK2, LCA5, DLG3, MED12, PHYHIP, GRM6,
PHF21A, UBE3A, OPN4, GAP43, VIP, CHL1, FBXW11, CLN6, HTR3A, CHRM2, MOAP1, CDH7, EPHA3, RPS27L, RORB, SYCN, EFNA5, GRIA3, PPP2R2C, CAMK2G, UQCRH, GIPC3, SYT6, PDE6B, SLC6A2,
NRN1, FMR1, ZFP64, CDH19, GPHN, HAPLN4, GNAI1, PIK3C2G, CASP3, CALCA, RPL30, EPHA10, COMT, LILRA6, GNG2, UNC13A, MSTO1, UNC13B, PISD, SLC6A1, SNCA, CA14, WNT9B, EGR3, SBK1,
DECR1, MECP2, VRK2, LSAMP, LRP5, CNGA3, LIPF, CYCS, HAPLN1, C8A, NDUFB11, MYRF, PJA1, RTN4, ADCY2, MDGA1, CRB1, BACE1, CSTB, C11orf40, NDUFV2, DAND5, HSBP1, OIT3, SCN2A,
SLC32A1, FRMD3, RPS27, SYN1, BCAN, TMEM216, SUCLG2, FOXO6, GABPA, RPS17, GRIP1, SYPL1, ABCA8, MREG, DOCK7, CRX, NOTCH1, ZNF24, HTR1F, GPR85, GNAQ, UNC5D, FRAT2, GLS, CNR1,
GLUL, FXYD6, MANEAL, ACAN, KHDRBS3, NBEA, PLXNA3, CAMK2D, HFM1, TCEA1, CHRM1, APP, GNAT1, MAPK14, HSPA6, SEMA3F, ARC, TPH1, ACTB, EPHA5, TIMM13, NDUFS1, DCDC2, PNMA1, GPAA1,
GIPC2, ATXN3, CTDSP2, SLC5A8, RDH12, EPHB1, PSEN1, NOVA1, SLC17A7, MAP4, LRRK2, AKAP7, ACTG1, OPTC, RGS17, IMPA1, LYNX1, SLC18A3, C9orf72, RPE65, MCCC1, DDC, KCNH5, GLS2, WNT3,
DNAAF4, SERINC5, CHST3, ITPKA, TPT1, CA1, KIAA0319, IRF6, GNAT2, DPYSL4, RBPMS, GPR6, SP8, PICK1, MANEA, JUN, EMP3, ISL2, DEPTOR, NAA10, SERF1B, SERF1A, VDAC3, NKD2, PLAT,
MGAM, MIR212, PDE7B, CACNA1A, LXN, RELN, PIK3C2A, ADORA1, ADRA1D, TULP1, NRP2, DNER, AIPL1, KCNN2, FBXO8, GNAI3, PHIP, TNR, CRH, GRN, NKD1, AJAP1, MAEA, NEFH, MEF2C,
JUND, SPOCK1, CHMP2B, SCN8A, KCNK9, SLC6A3, MMP23B, GJB6, PNMA2, PHC2, EPHA8, CELF2, CRIM1, DLAT, FRAT1, RPGRIP1, AQP11, ATP1A3, ST8SIA1, SP6, ETS2, ACSL3, DEGS1, PTPRS, AOPEP,
MTR, SPEN, ERCC3, MT3, CHRDL1, ZNF804A, NEIL1, GABRA1, PGLYRP3, NEUROD4, CALM3, CALM2, CALM1, EVC, CD68, TAP1, FXR2, SLC30A2, NRCAM, GDF5, IMMT, RBM15, GPD2, WNT8A, ALB,
LILRB2, BMP8B, SLC1A3, NT5E, CFH, PGPEP1, SLC7A11, GPRC6A, CSF2RA, SULT1A4, FABP3, NOS1, TCF7, SKP1, ACSL4, EFNA3, ALDH1B1, EML1, TPBG, PDE7A, UBE2D2, DCLK1, SULT1A3, NCS1, ZMYND10,
MBD4, ALDH3A2, SUOX, KRT19, SYT2, HES2, ALDH1A1, RPS19, SULT1A1, UBE2H, MAP1B, ALDH2, STX1A, IDH1, ITPR2, COX8A, NRIP1, ARHGEF16, AVPR1A, IDH2, PTPRF, DTNBP1, DPYSL5, GPR17, DLX1,
ZIC2, PRKN, HTR1B, HTR2A, CNTNAP1, TRIM25, WFS1, PPP1R9B, NTRK2, OSCAR, P4HTM, NFASC, MEF2D, TMSB10, SRF, DCX, EMX1, PCDH11Y, PLOD1, HNRNPA2B1, SCIN, LMNA, PCDH11X, RGS4, MRPL58,
EMG1, EPHB6, GABRB3, THEM5, TAS1R3, NPAS4, SIX2, FSHB, GDF7, RBBP4, CD9, TRNAU1AP, PPP6C, PTPRG, PGC, POLDIP3, PPP5C, KRT4, PPP3CC, CRMP1, KLK15, PPP2CB, AACS, CA13, MEF2A,
SULF2, SNAP23, CXXC5, ACKR5, PPEF1, TFAP2C, ST8SIA4, SEMA6A, AFM, PIR, PPP1CB, SYT4, NPY2R, OTX1, NPY5R, DCLK3, PPP3CB, EPHA2, DLG4, CEP290, SCX, LAT, BCAT1, ATP5PF, EFNB1,
OXTR

Set: occipital lobe
This lobe is located at the back of the head and is involved in vision and reading. (BRENDA Tissue and Enzyme Source Ontology, BTO_0000293)
